RNA polyadenylation (GO:0043631)
Mus musculus, miEAA, GO Annotations indirect mature

microRNAs (8):
mmu-miR-149-5p, mmu-miR-17-5p, mmu-miR-190a-5p, mmu-miR-301b-3p, mmu-miR-30e-5p, mmu-miR-340-5p, mmu-miR-425-5p, mmu-miR-758-3p
